Organism: Homo sapiens
Source: Rat Genome Database disease ontology annotations
Evidence codes: IAGP association of genotype and phenotype; IDA direct assay; ISO sequence orthology

Genes annotated directly (24):
- ADAM17 (ADAM metallopeptidase domain 17): treatment, ISO PMID:24491581
- AQP4 (aquaporin 4): ISO PMID:15695511 | treatment, ISO PMID:15695511
- ATM (ATM serine/threonine kinase): ameliorates, ISO PMID:15529270
- CAMP (cathelicidin antimicrobial peptide): ISO PMID:19879657
- CXCL1 (C-X-C motif chemokine ligand 1): ISO PMID:21109308
- CYSLTR1 (cysteinyl leukotriene receptor 1): disease progression, ISO PMID:31933824
- CYSLTR2 (cysteinyl leukotriene receptor 2): ISO PMID:31933824
- IDO1 (indoleamine 2,3-dioxygenase 1): treatment, ISO PMID:24844751
- IL6 (interleukin 6): ISO PMID:25443778 | treatment, ISO PMID:11581077; ISO PMID:8943431
- IRAK4 (interleukin 1 receptor associated kinase 4): disease progression, IAGP PMID:27432718
- LGALS3 (galectin 3): ISO PMID:17706429
- LGALS9 (galectin 9): ISO PMID:17706429
- LGALS9C (galectin 9C): ISO PMID:17706429
- MARCO (macrophage receptor with collagenous structure): ISO PMID:21299846
- MMP2 (matrix metallopeptidase 2): treatment, ISO PMID:24419461
- MMP9 (matrix metallopeptidase 9): ISO PMID:17371820 | treatment, ISO PMID:24419461
- NOD2 (nucleotide binding oligomerization domain containing 2): ISO PMID:25443778
- NTRK2 (neurotrophic receptor tyrosine kinase 2): ISO PMID:21603940
- RELA (RELA proto-oncogene, NF-kB subunit): ISO PMID:25443778
- SERPING1 (serpin family G member 1): treatment, IDA PMID:17538891
- TLR2 (toll like receptor 2): ISO PMID:12781911
- TLR4 (toll like receptor 4): ISO PMID:12781911
- TLR9 (toll like receptor 9): ISO PMID:12781911
- TNF (tumor necrosis factor): ISO PMID:25443778 | disease progression, ISO PMID:31933824

Disease: Pneumococcal Meningitis
An acute purulent infection of the meninges and subarachnoid space caused by Streptococcus pneumoniae, most prevalent in children and adults over the age of 60. This illness may be associated with OTITIS MEDIA; MASTOIDITIS; SINUSITIS; RESPIRATORY TRACT INFECTIONS; sickle cell disease (ANEMIA, SICKLE CELL); skull fractures; and other disorders. Clinical manifestations include FEVER; HEADACHE; neck stiffness; and somnolence followed by SEIZURES; focal neurologic deficits (notably DEAFNESS); and COMA. (From Miller et al., Merritt's Textbook of Neurology, 9th ed, p111)
Identifier: DOID:9000113
Synonyms: Experimental Pneumococcal Meningitis; Meningitis, Pneumococcal, Penicillin-Resistant; Pneumococcal Meningitides; recurrent pneumococcal meningitis; Streptococcus pneumoniae Meningitides; streptococcus pneumoniae meningitis
Parent terms: is a Pneumococcal Infections; is a bacterial meningitis
